GO term: neuron projection morphogenesis
Species: Xenopus laevis
Database: Gene Ontology annotations
Description: The process in which the anatomical structures of a neuron projection are generated and organized. A neuron projection is any process extending from a neural cell, such as axons or dendrites.
Identifier: GO:0048812
Parent terms: is a plasma membrane bounded cell projection morphogenesis; part of neuron projection development
Child terms with annotated genes: axonogenesis (26); dendrite morphogenesis (3); dendritic spine morphogenesis (1); neuron projection guidance (18); neuron projection extension (5)
Aspect: biological process
Evidence codes: IEA electronic annotation

Genes annotated directly: acts upstream of or within, IEA (4):
- bmp7.S (bone morphogenetic protein 7, gene 1 S homeolog)
- bcan.S (brevican S homeolog)
- nyap1.L (neuronal tyrosine-phosphorylated phosphoinositide-3-kinase adaptor 1 L homeolog)
- bmp7.L (bone morphogenetic protein 7, gene 1 L homeolog)

Further genes annotated to more specific terms (30):
abitram.S app.L ctnna2.L dcc.L dcc.S draxin.L draxin.S ephb1.S flrt3.S foxb1.S impact.L lhx1.L lhx9.S llph.S nrp1.L nrp2.L nrp2.S pak1.S plxna3.L plxna4.L plxna4.S rab5a.L rara.S robo1.L robo1.S
sema3a.L sema3a.S slit2.S spast.L spast.S
